# lanosterol synthase activity

Organism: Candida tropicalis MYA-3404
Source: Gene Ontology annotations
Aspect: molecular function
Evidence codes: IEA electronic annotation

Catalysis of the reaction: (S)-2,3-epoxysqualene = lanosterol. This is a cyclization reaction that forms the sterol nucleus.

Genes annotated directly (1):
- ERG7 (lanosterol synthase): enables, IEA

Identifier: GO:0000250
Synonyms: 2,3-epoxysqualene-lanosterol cyclase activity; OSC; oxidosqualene-lanosterol cyclase activity; oxidosqualene:lanosterol cyclase activity
Parent terms: is a oxidosqualene cyclase activity
